Set: OCILY19
Species: Homo sapiens
Database: Harmonizome dataset DepMap CRISPR Gene Dependency
Description: cell line derived from haematopoietic_and_lymphoid_tissue (Cancer Cell Line Encyclopedia)
Link: https://depmap.org/portal/cell_line/ACH-000124
Set type: cell line
Association: gene-cell line associations by sensitivity of cell line to gene knockdown
Measurement: relative cell proliferation

Genes (1092):
GPM6A, ADAM29, ASB5, F13A1, VEGFC, AGA, ADRB3, HGSNAT, DDHD2, TNFRSF11B, CHRNB3, FANCB, KCNU1, SNTB1, UTRN, TLE4, KPNA3, ZHX1, LDHAL6B, ZDHHC14, TIAM2, WDR37, MAS1, NEIL3, ZNF572,
ISL2, SACK1A, ZHX2, ANK1, ZNF703, HAS2, NIPAL3, DECR2, SPIDR, CLDN20, HPF1, STAR, PLPP5, ENPP2, PNLDC1, SFRP1, SLC25A53, TCF4, NBEAL2, SPATA4, KCNQ5, LRTM2, SNX8, LDLRAD4, SLC30A8,
PLAT, C6orf120, GTPBP1, GRM1, KLHL38, COL14A1, TPSG1, IL17RC, SLC20A2, DCTD, MTSS1, CELA3A, NTAQ1, MFAP2, HDAC9, DKK4, MCM8, ZSCAN22, WNT5B, GOT1L1, LATS1, MEF2A, NDRG3, LFNG, HBB,
CCN3, LDLRAP1, FER1L6, RAMP1, CELA2A, VDAC3, IFITM5, EPM2A, ATXN3L, CCDC182, PPP1R3G, STMND1, GCLM, NANOS2, LSM1, ZNF544, DCP1B, CHRNA6, ADCY1, FTSJ1, DEPTOR, FAM110C, SS18, SLC6A12, NKX6-3,
SCLY, LRATD2, AP3M2, PRDM1, CST1, IQSEC3, MSL2, DNER, RUBCN, FIGNL1, RPS27L, CNKSR3, PDE10A, ZNF584, CDRT15, FARP2, H4C6, HLA-DQA1, DNAJB8, BAG4, BTN2A1, UNC93A, FLNA, IL12B, GSDME,
GTPBP2, FNIP1, CDA, PPP1R14C, RNF170, CHD7, GLRX, HPR, RCBTB2, SMARCAL1, SLC66A1, FOXO1, RAD52, C10orf88, GNG4, DDAH2, A1BG, ESD, LPA, SLC25A15, MAP2, RALA, RAB11FIP1, PTK7, GCKR,
CDYL, BCL2, DEAF1, FAM221A, ULK4, NACAD, AIFM2, SLC38A5, UGT1A7, C12orf43, FMC1, BCL7A, SLC38A10, CLCNKA, CHD3, RFX2, KRTAP19-7, ARID1B, NHLRC4, PPDPFL, RAD51AP1, CACNA1C, PAX5, FIRRM, ZMIZ2,
RXRB, SERAC1, POU2AF3, PSIP1, PCDHB16, STRA8, TATDN1, HRC, ERCC1, GSS, GCLC, CHAMP1, TRIB1, LRP11, FANCC, SIGIRR, ANO7, SASH3, CLINT1, WDR20, TMEM185A, EFR3B, TCF3, IDI1, LIG4,
GPRIN1, KRTAP3-2, CCL24, GRIN3B, RLN2, CRYZL1, KRTAP10-10, FRS3, MYO1E, FNDC9, RHOH, NFKBIA, HTRA4, MKI67, GCGR, ATAD2, TBC1D31, RPS6KA2, ARHGAP45, DEFB132, TTC23, SSX3, COMMD4, POMK, CELF2,
SSBP2, GNMT, POLH, ADARB2, CYLD, TNXB, WDR11, TSPAN17, ATAD3A, ARID5B, PRDM2, KRT14, PIM2, SAMD12, TPD52L3, LRRC42, NPC1L1, ZNF329, EBF1, CLMN, ARMCX6, PSG3, STK25, PHACTR2, IKBKB,
ZNF552, ZNF608, VIP, ANXA13, POTED, GPAT4, TYMP, ARL2BP, NOD1, GIMAP8, TTBK1, NINJ2, LY86, CBX3, NCK2, TRIM60, SHISA5, PARP6, SLC16A14, MEF2C, RASAL1, H4C9, HBZ, LRP8, EPS8L2,
ADAMTS16, REST, ANHX, PRMT2, RANGRF, UCK2, MAF1, NMBR, QTMAN, TMEM18, SLC7A11, ING5, DEPP1, ZWILCH, SND1, RAB43, RASA3, CRTAC1, SLC35A4, IL20RB, ALKBH6, AEBP2, MAPK13, ST6GALNAC4, MEGF9,
KDM5A, APOBEC3D, GPR119, PUM3, RABL2B, SLC6A13, TNIP2, PADI4, RPL22L1, RPS6KA1, TENM3, EFHD1, AGPS, RP9, UBE2V2, KCTD5, CDC42BPA, LACRT, PDXK, FRMD1, ATXN2L, KCNA5, GINM1, HROB, GCK,
DYRK1A, HLA-A, LMF1, RCC2, HOOK3, H4C3, ZP3, SQLE, ZNF668, PLB1, LRRFIP1, SREBF2, ATP11A, BRWD1, SH3GL1, CAMSAP3, FANCA, AKAIN1, ATP2C1, KLRC2, TMEM161B, ALS2CL, KIR3DL2, LHX2, MIER2,
CHRNA10, KAT6A, LHFPL5, CLTA, MAN2A2, MZB1, HLA-DOA, MAD1L1, TRIM33, PAFAH2, MLANA, SYNJ2, FGF23, SIK3, IDI2, MAPK12, FAH, SPIN1, MNT, VPS13C, SLC17A3, ACR, DLL1, GLS, DACT2,
FAM9C, BOD1L1, SYTL3, ATRX, FBXO32, FANCL, CHRM5, TMEM120B, CYB5D2, F7, MLPH, GAL3ST2, AMH, CTDSP1, ESPNL, C7orf33, AHNAK2, ZNF26, SLC29A4, SLC30A2, ZNF106, TMEM51, KLHDC10, GLIPR1L2, ADGRA2,
OTUB1, ZNF324B, PARP1, SPMAP2, PRSS50, DENND3, NACC2, HSPB7, UBE2T, ANGPTL4, ADGRG6, ERC1, COLEC10, RAMP3, NRAS, CD79B, GRTP1, RPS6KL1, H3C7, P2RX2, LAMP1, EEIG2, FAM151A, PLD2, USP32,
FABP6, ALDH1A3, DEF8, FNDC1, GNS, ASB3, KDM3B, TNFRSF8, ZNF84, GMEB1, SH3D19, BRIP1, GIP, HSPA6, INSYN2B, CENPF, G6PD, FANCD2, TMEM89, ZNF496, FUCA2, UGT1A1, CROCC, FAM25A, STX11,
HS1BP3, TESC, KLHL29, UST, BOLA1, RNF25, RANBP6, ART5, UROS, FANCE, USF1, SLC7A8, CDK10, DHX29, MICALL2, SMARCC1, AARD, ZMYND11, PLAGL1, TNFRSF6B, GNPAT, SOX4, CCM2, PPOX, MSH4,
SMOC1, APEX2, HDAC5, MC1R, DRICH1, FAM131C, CBR4, EPHA8, IFT54, ATP2B2, CBY3, FLVCR1, IDE, ACSBG2, PIM3, PAGR1, DXO, NTF4, USP17L10, AAGAB, SH3YL1, CISD2, ZNF320, FYN, SLC22A1,
ARK2N, NONO, ZBTB45, GIGYF2, WBP4, RTL8C, ABCC10, ZNF512B, PDE2A, IREB2, ALKBH8, SERINC5, PPP1R27, MAN2B2, NCDN, GAMT, UNK, CSPG4, CD19, NOAZFP, LYPD2, RNF26, MATN2, DCAF15, PLEKHG1,
ZNF581, CEBPD, KRTAP9-6, LRP4, SIRAL1, SLC25A51, RBPJL, LRBA, ZNF548, CDCA4, ANKDD1A, DUSP9, PLG, KRIT1, AKAP9, RAB42, RHEX, GIT2, TMEM222, EDRF1, RAET1E, UTS2R, RFWD3, FOXJ1, DDC,
MTF1, CEP170B, GRHPR, MALL, RECQL5, ITGA4, MTRR, ST14, STK11, FANCF, MDM4, EEF1A2, SRM, SAFB, KCNB2, CTAG2, DNAH10, FDFT1, CDHR5, METTL5, UBN2, CAMK2B, SRXN1, SPG7, H4C8,
SMIM24, DUS3L, FANCI, ZBTB2, LCOR, PLAGL2, KIF1A, ZNF672, TANC1, CHMP4A, AP1S2, KCNA6, CXCL16, CYP2W1, ABI2, PDE6G, BAG3, PHLPP1, MYB, KCTD12, DRAXIN, TMEM175, TAGAP, FCGR2A, CLIP1,
FDX1, CPOX, C8orf33, SDR9C7, RAB12, LAMA5, ICOSLG, SAMD5, CATSPERE, ZBTB42, MTUS2, CREB3L4, ESYT3, AGK, H3C2, TRIM17, KRTAP19-5, GRHL3, RNF13, KIAA2013, FAAP100, PRR12, KPNA4, KRTAP4-5, CDH15,
GEN1, CEBPG, UBTD1, TRIM68, RESP18, MAP1A, SGSM2, SLC52A2, GPA33, GH2, TSPAN11, OGFOD2, ALDH2, SZRD1, LOC105375355, EMP2, GPR35, ALDH4A1, CEND1, APRT, CHRD, KLHL10, KNCN, EIF4EBP1, TMCO4,
TRIP13, MMP23B, CARMIL3, RAB19, AK2, DZIP1, CUBN, IRF2BP2, AGTRAP, SOFU1, SMS, TDG, PRCD, AZIN1, DUS2, RALGAPA1, NADK, ZNF132, GTSE1, GRPEL2, WFS1, CARD11, SFRP2, FH, BICD2,
A4GALT, DAXX, GNG7, PPCS, RAB32, HPCAL1, ATRAID, TMC7, TMEM179, RTN4RL1, BRS3, KAT6B, LEO1, TP53I3, KAT7, BCL2L10, DRC10, ABRAXAS1, ZNF322, GLYR1, UIMC1, CHTOP, ESAM, EN2, RD3,
DAZAP1, ARMCX2, IL17REL, SMYD4, ARAP3, KRTAP9-1, REG1A, SP140, TAS2R1, CCDC47, C2, TMEM86A, NUDT5, DLGAP5, CAMP, CUL7, CCN5, CFAP46, CATSPERT, ZNF692, CYP2A6, RNASEH2A, MGME1, XAGE3, ARF6,
H3C4, VWA7, SLC35G3, SERF2, NUDT1, ORC2, EZH2, H4C7, SEMA6A, EGLN1, LGALS9, PGF, MZF1, SLC12A4, CCND3, PAEP, RUNDC3A, WDR41, TMC4, ZNF296, B4GALNT3, MMP17, CACNA2D2, ARID1A, LIG1,
RIT1, SSX1, MAP3K19, CXCL1, SH3GLB1, PPM1D, VPS9D1, FCSK, KCNRG, MGAT5B, PRLH, ALPG, COL6A3, CD300C, GAS6, MTHFR, PLOD1, CDRT15L2, OPRL1, ZFR, GPR132, FLCN, SCGB3A1, ALOXE3, LGR6,
BOC, TRIM24, BATF2, ELOVL3, SPRN, ATXN2, ESYT2, CHST12, FAM153A, ZNF683, GPX3, WDR59, JAG2, THRAP3, KIF22, ADIPOR2, ATP5MC2, AKIP1, PLAC9, GPR31, ZEB2, RNF182, DOCK8, UPF3A, CPD,
SULT1A1, STRA6, SLC6A20, CFI, COP1, PAGE1, QRICH1, ACSM5, TMPRSS4, SLC20A1, VDAC2, SERPINB9, NPR3, FN3KRP, IER2, IFFO2, PCDHB7, TMPRSS13, CHFR, GP9, P4HA2, STEEP1, ATP1B3, ACTA1, PRRC2C,
SCT, PPIP5K1, PRDX6, HOXA1, FLAD1, CNNM2, CLCF1, KRTAP9-9, CRIP2, ELK1, RGS10, PBDC1, AKAP14, TTC39A, LRRN2, PAK2, STRADB, CAB39, LDB1, CCNF, MLN, CIRSR, CEP97, EED, RBM6,
CCDC33, GADD45B, RAB5IF, KRTAP19-4, CYP4V2, PCDH9, PER2, NR3C1, C10orf90, BRMS1, VMA21, RBM33, PRR23B, ZNF236, HPX, SPRY3, PCDHB8, MYH10, BTBD6, SDHAF2, MSI2, SEL1L, FAAP24, SYNGR4, RNF139,
DQX1, RIF1, CENPX, GTF2H5, TNFAIP1, FURIN, EHD4, PAXX, TULP4, CELSR1, SIVA1, CUL4A, ZNF860, SYAP1, TRMT1, FBXL14, ITGA9, KDF1, NEU4, AOC1, SULT1C4, SLC9A1, C1orf216, ZNF446, CMTM6,
ELOA2, RAB27B, KNG1, CEP128, CDIN1, RHD, HENMT1, PGM1, HNRNPA2B1, FAT1, VCF2, LYN, NMNAT1, KMT5C, S100A14, PIN4, PPP1R14D, PLXNB2, ARHGEF5, GLRX3, CDH24, OSBPL10, POU2AF1, FANCM, CCDC28B,
TCTN2, ASS1, PCDH1, PLK5, FN3K, FAM209B, IRS2, LY9, YWHAQ, NRIP2, HDGFL1, VLDLR, MUC20, EBPL, FCGR2B, HELLS, TECPR1, PLCG2, TCF25, EFCAB7, RAD50, NOX3, DLD, FGF1, CAMK2D,
INSL5, EPB41, CLRN2, TEDC1, EXOG, SDHA, TMEM116, POM121, MPRIP, ARPC1B, FREM3, FAM194C, PHC3, NLRP13, TBC1D25, EIF3K, LYSET, ACKR3, ZBTB9, NPC1, ACBD3, PAFAH1B2, ENTPD6, FBXL16, NALCN,
CIMIP2A, GPR19, C1orf50, CAP2, ERLIN2, CMIP, PRKAR1B, FBLN5, SMIM14, KLHL25, DBNDD1, PDLIM4, KIR2DL3, MELK, DNPH1, MED13, CYB5B, CEP350, FAM149B1, MPC1, LYSMD1, ENPP7, CHKA, PEX11G, RAB5A,
ANP32B, DDX1, IGFBP4, BTBD7, USP1, SNAI3, MATR3, KRTAP10-9, SYNCRIP, AFAP1L2, PP2D1, ASB2, THRSP, LMO1, SLC22A2, WNT9B, PPM1G, PCDHB5, VEZT, AKR7A3, ZNF783, APOBEC3C, DHODH, MPHOSPH6, APOF,
PURA, VAV2, GSN, RPH3A, MANBA, ZW10, UBE2J2, SNRPA, OTUD3, CD164, MTHFD1, LIN28A, HEMK2, ELOF1, ABCC4, ZNF460, C5orf52, SNX19, NLRP9, CHD8, PIEZO1, TMEM213, SAV1, MRGPRX3, MFNG,
PANX1, SYK, LENEP, G6PC1, AGFG2, KDM5C, PQBP1, DES, POGZ, RBL1, ORM1, SLC38A8, KDM6B, MOB1A, ZNF285, ZNF526, FCAR, TUBD1, MEI1, MLNR, DUSP21, SH3BP4, SCRT2, SAFB2, KNTC1,
DMAC1, ITM2B, PRSS21, SH2D5, EIF4E2, C2orf66, ADPRHL1, TSPAN3, REEP6, FBXO11, ERCC6L2, DCST1, BRWD3, PTPN7, EPX, C7, SPATS2
